Organism: Homo sapiens
Source: Harmonizome dataset TISSUES Curated Tissue Protein Expression Evidence Scores
Set type: tissue
Association: protein-tissue associations by integrating evidence from manual literature curation
Measurement: association by literature curation

Genes (8):
SMR3B, CST4, MUC7, SPRR3, BPIFB1, RPL22, LPO, ST3GAL1

Gene list: submandibular gland
One of the three chief, paired salivary glands, predominantly serous, lying partly above and partly below the posterior half of the base of the mandible. (BRENDA Tissue and Enzyme Source Ontology, BTO_0001316)
